Organism: Canis lupus familiaris
Source: Gene Ontology annotations
Aspect: molecular function
Evidence codes: IEA electronic annotation

Genes annotated directly (1):
- UXS1: enables, IEA

GO term: UDP-glucuronate decarboxylase activity
Catalysis of the reaction: H+ + UDP-alpha-D-glucuronate = CO2 + UDP-alpha-D-xylose.
Identifier: GO:0048040
Synonyms: UDP-glucuronic acid decarboxylase activity
Parent terms: is a carboxy-lyase activity
